Curated Gene Ontology annotations of one organism
Evidence codes: EXP inferred from experiment

(2S,3R,6S,9S)-(-)-protoillud-7-ene synthase activity (molecular function, GO:0061923)
- TPS18 (Terpene synthase 18): enables, EXP PMID:30254228

plasma membrane (cellular component, GO:0005886)
- gp64 (Cell-cell adhesion glycoprotein 64): located in, EXP PMID:6538484; located in, EXP PMID:8276846; located in, EXP PMID:8269952

Organism: Heterostelium pallidum
